# Holt-Oram syndrome

Organism: Mus musculus
Source: Rat Genome Database disease ontology annotations
Evidence codes: IAGP association of genotype and phenotype; IMP mutant phenotype; ISO sequence orthology

A syndrome characterized by congenital anomalies located in heart and located in upper limb.

Genes annotated directly (3):
- Sall4 (spalt like transcription factor 4): ISO PMID:12843316; ISO from CTD PMID:30067223
- Tbx5 (T-box 5): IAGP from MouseDO; IMP PMID:11572777; ISO from OMIM; 4 more
- Tgfb2 (transforming growth factor, beta 2): ISO from ClinVar PMID:25741868

Identifier: DOID:0060468
Synonyms: atriodigital dysplasia; Atrio-Digital Syndrome; Cardiac-Limb Syndrome; Cervico-Oculo-Acoustic Syndrome; CervicoOculoAcoustic Syndrome; Heart-hand syndrome
Parent terms: is a autosomal dominant disease; is a congenital heart disease; is a atrial heart septal defect; is a syndrome; is a Congenital Upper Extremity Deformities; is a Multiple Abnormalities; is a Lower Extremity Deformities, Congenital
